# RORC

Organism: Homo sapiens
Source: Harmonizome dataset JASPAR Predicted Human Transcription Factor Targets 2025
Set type: transcription factor
Association: target gene-transcription factor associations predicted using known transcription factor binding site motifs
Measurement: association by computational motif search

RAR-related orphan receptor C. The protein encoded by this gene is a DNA-binding transcription factor and is a member of the NR1 subfamily of nuclear hormone receptors. The specific functions of this protein are not known; however, studies of a similar gene in mice have shown that this gene may be essential for lymphoid organogenesis and may play an important regulatory role in thymopoiesis. In addition, studies in mice suggest that the protein encoded by this gene may inhibit the expression of Fas ligand and IL2. Two transcript variants encoding different isoforms have been found for this gene. [provided by RefSeq, Jul 2008] (NCBI Entrez Gene Database, 6097)

Genes (1418):
RUNDC3B, H4C15, H3C7, SEMA3G, EPS8L2, ZNF679, TRIM6-TRIM34, H2BC4, OR1E2, BPY2B, BPY2, OR4F17, ZNF311, HNRNPCL4, STS, SHOX, OR4K3, MAGEB2, GJA1, TBC1D3I, CALB1, GLIS3, RNF7, PCDHB9, BPY2C,
VILL, NUP107, ESCO2, PDE4DIP, GCSAML, EML6, FAM47A, POU6F2, RNF19A, RD3L, MIX23, UGT1A10, CRYBB1, DAW1, BMAL1, FRMPD4, CYP19A1, STAMBPL1, NUTM2D, NUTM2B, NUTM2A, HRNR, ABRACL, GPATCH2L, OR1E1,
NPNT, CHCHD2, SPNS1, ENTPD6, SULT1A1, OR52A5, OR2T34, SLC38A1, ASB15, CFH, GNPDA1, PABPC4L, ZNF705G, CIB4, ATOH7, EHHADH, APH1B, NBPF12, UROS, RASSF3, VPS13A, PGC, COQ8A, NOS1AP, TMPRSS3,
INPP5J, CCDC25, FAM25G, HEXIM2, CEP295NL, CUZD1, RIMOC1, TRIM49B, TRIM49C, SPATA17, GLTPD2, MSI2, FBN2, TTC12, EFHC1, PAQR8, LGR5, OR7G3, SH3D19, H2AC11, SNRPD2, SLC61A1, H2BC14, CCL14, SOCS2,
STEAP2, OR5H15, MSH5, CDADC1, UGT2A3, OR5H1, CDH19, SSH1, TRIM54, IFI44, MT1HL1, MOGAT2, OPN3, TNS2, PDE8B, AFG1L, PMPCB, DHX35, OR1Q1, ABHD5, DEFA4, GDA, OAS1, ZNF33B, CWH43,
ELF3, TNMD, ZNF225, KCNK16, PRELID2, PRAMEF20, BPIFC, SVOPL, XKR8, ASNS, PRR23D2, OR5D14, GOLGA6B, IL3RA, NT5DC4, TBC1D3, NEU2, GLOD5, UQCRB, CROT, CHAD, EFCAB8, PARP8, RSPH14, TCEAL6,
CCT8L2, PINX1, CKAP5, RNF148, PRIMPOL, SPATA31F1, INSIG1, FGF13, PTCD1, ATP5MF, ATP5MF-PTCD1, PON3, GUCA1ANB-GUCA1A, TOP2A, FAM186B, ATP6V1C1, KRTAP2-3, H2AL3, ARSG, EQTN, BRSK1, ESM1, CHRFAM7A, GUCA2B, AKR1C1,
AKAP17A, MND1, RPP38, PTPMT1, ABCA9, UGT1A9, LHFPL7, FGB, PIK3CG, ACVRL1, RAB17, AMY2B, CARD8, FGFRL1, ASIC3, RASL12, PRKD2, HIGD1C, OR2G3, ACTR3B, PTGES3L-AARSD1, PTGES3L, RUNDC1, FCAR, HOOK3,
OR51Q1, MSX2, PGM5, NPRL3, UBN2, PPFIBP1, TRIM63, KCTD5, ZNF428, ABHD14A-ACY1, BHMT, SLC48A1, VPS35L, FOS, DHRS9, OPN5, GOLGA6C, KRTAP5-7, PLSCR2, LPXN, OOSP4B, ZNG1B, RPIA, EIF2AK3, LY6E,
BCCIP, HOMER2, STK16, NFE2, COPZ1, STK11IP, TOR1AIP1, OR56A4, MAPRE2, STRA8, MPIG6B, PCDHA10, OLAH, REM1, TAS2R1, RNF125, TNIP3, RELA, SPRTN, CPNE2, TSLP, ARHGEF19, NPIPB15, RNASE3, WDFY2,
LGALS9C, NKAPD1, GUCA2A, SLC16A12, HTN3, LTBP4, TMPRSS5, LCE1E, ATG13, ELF5, IDH1, CCDC152, RPH3A, RPE, SAMD7, PHACTR4, SCUBE2, EOGT, CMKLR1, KRTAP20-4, RDH16, GPX8, CFHR5, GYPE, PRRC2C,
LDLR, METTL25, AGTR2, STEAP3, KRT33B, GOLGA8F, E2F5, TASOR2, N4BP2L2, SLC25A21, TBC1D28, OR5AP2, TINAG, BMPR1A, CCL5, POLK, ASB17, KRT35, IL25, CRYBB2, MUC3B, CRACD, SLC25A41, ZFPM1, OR10W1,
PRPF38B, SLC35G1, PRNP, CIMIP4, RAPGEF6, RNASE2, ANGEL2, LCE5A, ARHGAP29, ERP27, KRTAP7-1, THRA, PODXL, ZNF892, LAMA2, ADD3, ADCK5, FETUB, CDR2L, RPL22L1, ARAP1, DRICH1, CEBPZOS, PTTG2, LINC02762,
LHX8, SLC28A2, TUBGCP6, ALDH4A1, OR6B2, PIWIL2, SLC38A3, LRBA, SLC3A1, RALY, RBBP5, CCPG1, PIERCE2, PPARGC1B, PCDHGB7, OMP, ALOX5AP, PSMD9, ZNF331, TUSC2, LY6S-AS1, SLC4A8, NLRP4, IL23A, FAM76A,
BPNT1, OR4M2B, CSF2RB, LMF2, PRDX5, UFL1, AMY1B, SERF1A, SERF1B, MRPL13, MTBP, OR51B4, DNAJC8, TMT1A, DCPS, RAI14, MVB12A, BST2, MTNR1B, OR4D5, RPP30, DDX18, GIMAP1-GIMAP5, UBAP1, MUC20,
UFSP2, CFAP96, SLAMF6, MIER3, MYF6, HIGD1B, SPINK8, ARL8B, KBTBD4, IGFBP2, FOXRED2, FKBPL, GTF2B, FGL2, RFC2, STX17, SFTPA2, RNF8, MYO3B, DCN, CCDC134, INSL5, MARCHF7, CHTOP, TOM1L2,
SSX2IP, OR2A25, IQCN, TAS2R46, SETD1A, MYO16, IL33R, IL18R1, PUF60, PRKG2, BBS12, KRTAP22-2, CDH26, RAB43, MAOA, JADE1, ITPA, MAGIX, SESN1, CEP57L1, POLR1B, MS4A15, SOX17, CCR6, CPPED1,
SLC6A7, ASTN1, PPP3R1, NME9, ATXN2L, RBL2, SLC17A3, SYNPR, LCE6A, WASHC2A, WASHC2C, OR52K1, GOLGA6D, ZUP1, KLB, SH3TC1, INO80B, VASP, KRTAP24-1, POLR2I, OR2T3, OR1L4, KCNJ1, DEGS1, PCDHA6,
OR2L3, SELENOI, NAA15, CARD9, LAYN, NTMT2, SMAD1, POLG2, DTWD1, FAM227B, PBX1, ZNF621, ZNF623, ITGB7, PDE6D, MPV17, RNASEH1, SLC41A1, BICDL1, NDUFAF1, SAXO6, THRAP3, GTF2I, ZNF664, OR2J2,
TXNDC12, BTF3L4, AMMECR1, GNG5B, WWP1, ZNF24, ARTN, TMEM219, RPLP2, DAZAP2, NXF2, TYRO3, LRIT2, MC1R, IRGQ, P2RX7, FBXL15, MS4A5, KXD1, SCYGR8, PRSS56, HBB, CCT2, EIF3A, PRPS1L1,
THAP10, OR5B2, TBC1D3B, TBC1D3L, TBC1D3G, DUT-AS1, PCDHAC2, DTD2, GOLGA8T, GOLGA8Q, GOLGA8N, GOLGA8H, GOLGA8J, SLC31A2, PRAMEF10, PRAP1, JCHAIN, SLC25A15, PCDHGA10, HS6ST3, DHRS12, ADH7, DMAC1, PDCD1LG2, GABARAPL1,
MARVELD1, OR5H14, DRC2, DTX4, GOLPH3, ATP8A2, DHH, CRISP2, MNDA, ANKRD2, ADAM17, TTC39C, HLA-DRB5, GSTO2, UGT1A8, CMTM7, DDX19A, MAGED1, CCND3, EDC4, NXF2B, ZC3H8, KIF2A, CCDC196, TMEM236,
ACER1, CMYA5, TEX11, UBALD2, RAB33B, SPRR5, DAND5, ADORA3, SLC12A9, OLFM4, VCL, DEFB105B, SFT2D3, ABHD13, H2BC17, RPL3, LCT, FAM162A, RNASE7, TAS2R30, RBP4, HEYL, REDIC1, ITGA2B, TMEM14A,
OR5W2, GPAT4, ALG9, LTA, FBLN7, AQR, ZNF426, NPIPA5, MRPL4, SUCNR1, LTBP1, PLEKHG4, H2BC12L, PRKCSH, PRAMEF11, PRAMEF6, PRAMEF4, KIF20B, LRRC25, POLGARF, ATP1A4, ZFY, GMPR2, TULP2, ZSWIM3,
CLN5, NLRP10, MAPT, OTULIN-DT, C1QTNF9, TRPV5, SIRPG, MAGEA11, MASP2, SENP8, CPSF2, ISX, ZNF317, COPS4, COL11A2, YWHAQ, NECAP1, ARL14EPL, SCN1A, PRDM9, PKD2L2, GJB4, MAPK4, VSX2, ASB4,
ALOXE3, THSD4, APCS, PRELID3B, SYTL5, OR2AT4, SLC35A1, TET2, SRI, IL2, TUBG2, OR8K5, PCNX4, CCDC183, STRIT1, LITAF, OR51S1, KPNA7, ORMDL3, PPP1R10, HSD17B4, PRDM13, PHF6, CNTNAP2, SLC23A1,
PLP2, SMIM19, PRSS58, ZNG1F, PRRG1, SPINT4, RHOV, PLAC1, LRRC61, CLCN3, FAM186A, MSL3B, LIN28B, GNRH1, CCL19, SYT15B, SEM1, OR2T8, ARHGAP6, MS4A8, GCC2, SEMA3B, DBF4B, DPYD, IHH,
FOXK2, SPACA5B, LZTS2, OR52K2, LYSMD1, SOAT1, CRYAB, TMEM184C, PTPN2, CSN1S1, IFNW1, DGAT2L6, ZNF595, PDK2, MPZL1, CEACAM16, AWAT1, SMIM22, SEPTIN12, MED12L, RTL6, TAF15, LRRC14B, EIF3M, GPD2,
MAGEC3, SPRR1A, PRKCA, DERL1, TBC1D31, BMP4, ABCA1, TNFSF13B, MNS1, ZFP91, TRNT1, MUCL1, OR8H2, AFF1, RSPH6A, GOLGA6L9, TSPAN32, ELOVL3, ZNF551, HSP90AB1, SSMEM1, PDE4C, INPP4A, OCEL1, ZNF337,
LY9, NDUFA5, LNCOG, SPDYE14, FOXO4, DEFA1B, DEFA3, DEFA1, SENP2, AADACL3, SCGB1D4, ZBED2, HOXD13, ADCK1, AHNAK, IGF2BP2, KRTAP20-1, HNRNPM, PIH1D2, LYSMD3, ADGRV1, KIAA0232, RFFL, MDM4, TSPY10,
TGDS, ACSL6, NIPAL4, DIS3L, UQCRC1, MLANA, SPATA7, CCM2L, PHOSPHO2, KLHL23, IL13RA1, RBMS2, PLEKHF1, GAS2L1, GLMP, FHAD1, OR9H1, POFUT1, PLAGL2, HDAC11, MPG, SLC30A9, KBTBD13, EXOSC8, ZNF479,
POP5, DNAJB5, BMP15, FAM199X, CDK7, ANKRD37, OR5D16, SDHAF3, GTPBP2, NMUR2, MINAR2, ICA1L, ZDHHC18, RAB36, SLC16A5, DNAJC15, HEXA, FAM24A, COX5B, ATP5MGL, DEFB103B, FEM1C, ZIM3, DHX33, OR5B21,
BIVM-ERCC5, BIVM, POGLUT2, ACOT6, POLH, TOR2A, SMIM9, DENND4A, CCDC142, VPS39, CDK14, OR52L1, KLHL36, CDCP2, CTPS1, TEX264, PTCD2, PCDHGA1, GOLGA8S, SMIM36, STAG2, NECTIN4, CCDC61, OR4Q3, SLC39A2,
CYB5D2, CXCL1, CRIP3, NR1H3, INSL3, METTL21C, ZNF772, KCNMB1, KERA, SULT1A2, KLF5, CHRNA4, PSG6, PLET1, PDE11A, CYBRD1, GNAT2, VMA22, AP3S2, CNOT10, LEMD3, BCAS4, DPP7, CCDC120, PDS5B,
TRIM26, ZBTB48, HECTD4, ACADM, NT5E, OR4D6, SLC25A37, NDUFA13, JAKMIP2, FITM2, DAZL, MBD5, FAM3C, ZDHHC15, IRGM, KRT31, GAB2, NAA11, ZFP30, VAV3, SPATA31D1, SAMM50, RINL, ABCB5, AMER3,
SHISAL1, TTC23L, TAF1L, NTS, KDM4C, WSB1, HRH4, GPR17, ACY1, CYP2C9, KBTBD2, NAA20, LCN2, NLE1, LILRA4, BPIFB2, NAT10, PKLR, TRIM23, MROH6, BTNL3, CMTR2, MPV17L2, RXFP3, ADPRM,
CCDC160, TRIM55, HOXC4, SUN2, DNAL4, ISLR, PCMTD2, WDR55, OR4A47, CPA5, MALT1, CYP2B6, SPPL2A, CCDC59, SLC1A4, DUS4L, AGAP3, DOLPP1, PLCD4, UQCR10, IFT54, HNRNPA1L2, NPIPB6, SCNN1A, XKRX,
RHOD, ATP5F1B, GDAP1, KRABD2, SLC23A3, KLHL33, KRTAP2-2, ODAM, ITGAM, CA14, UCP3, SPSB2, ARL13A, HLA-DOA, NSRP1, PADI4, CAV3, SLC7A9, CTAG1A, TRIM29, ERVV-2, FTSJ3, FCAMR, SLC34A1, SLC24A1,
ZNF692, KNL1, TMEM260, ZNF197, ZBTB43, PDCD6IP, GPC6, CRISP1, TYW1, TZMP1, ZNF219, EEF1AKMT3, KRT26, SPDYE2B, SPDYE1, SPDYE2, PSMD8, NAXD, SPANXB1, PPBP, IFITM1, ARHGEF6, NBR1, SAR1A, PCDHGA5,
KRTAP20-3, MKRN3, AHCY, UTS2R, ZNF532, PRXL2C, PRRC2B, UGT1A3, SHFL, COX15, VMA21, NUDT10, SLC27A5, VCY1B, ATP10D, CPAMD8, DDX3Y, ZNF414, IL10, CBLL2, PIKFYVE, RGS14, PGLYRP2, PLA2G4E, NKPD1,
KLRK1, CRY2, OR10H3, STOML1, PML, ZDHHC12, APPL2, MED31, SCO1, OR5P2, MAP3K19, TMEM121, CACNA1F, CA6, HIPK3, FAM90A17, FAM90A16, FAM90A9, FAM90A15, FAM90A20, FAM90A5, FAM90A13, FAM90A8, FAM90A18, FAM90A14,
FAM90A3, GFRA1, USP20, KRTAP25-1, SYN1, CATSPER2, SPDYE5, FCHSD2, PLSCR3, BBOX1, UGT2B15, ARHGAP1, B3GNT2, LOXL4, PDHB, PIK3CA, H1-8, CDC37L1, TXNRD3, GRIA4, WDR64, ABCC1, SMIM10L2B, DDTL, OR2A42,
ZNF613, CPO, GGT5, CD38, UCN3, GIMAP4, PPP2R2B, CT45A1, CEP85, CCL23, SNX1, CIAO2A, SMIM26, SPEGNB, CUL1, EIF3H, MPHOSPH10, MCEE, ERLEC1, KIF5A, GREM2, LSG1, OOEP, DDX43, SACK1A,
BIRC3, LUM, PIGB, TGFBR2, CUL9, RTL8A, LONP2, STARD10, SLC4A3, GIMAP6, RASL11A, GET4, MMADHC, ZNF22, OR4C46, TSGA13, KDM5C, PARP6, WFDC13, DUT, PTAFR, INSRR, NMT1, BATF2, SEC61G,
VPS25, MBNL1, MOSPD1, TRIM10, BECN2, AKR1B10, CAMK4, ZNF714, CADPS, NECTIN3, NUS1, C3AR1, DNAJC25, DNAJC25-GNG10, CD70, STK38L, GPX2, RNF31, ZNF396, IFT43, NDUFA7, DIPK2B, TRIM72, POU4F3, FCGR2B,
PGPEP1, ZNF493, UGT1A5, GRID2, RNASE1, AMPH, MIA3, TPPP2, RPS13, RNF225, GBP1, OR4C45, ARL6, ADIPOQ, IMPG2, BPIFB1, ABCD2, TBX15, RPS27, CYP17A1, GGT6, KCNH6, TPGS1, NOC3L, TSTD1,
MRPL10, LRRC46, TBC1D10A, FCRL3, ZNF574, GPRIN1, TMEM252, RSL24D1, EIF2D, HECA, CTSG, IFNA2, TNPO3, DHRS1, FIGLA, SYNPO2, DCST1, OR1J1, FAM107A, CYP3A43, PCP4, NMS, AMPD3, ZNF341, GSTO1,
LOC101928965, PALS2, MIGA1, LDHB, CXXC1, SPRED3, GGN, RPTN, ATP6V0A4, ODF2L, A2ML1, SLC30A3, DNAJC5G, LYPD8, FCGRT, SPATA31D4, SPATA31D3, ZNF662, RAD54L, NLRP12, IL1R2, CYP2A6, TRIM24, SPINK6, HLA-E,
KICS2, PIGG, ZNF721, PDZK1, CENPL, BHLHE22, MGAM2, CCNB3, RBM3, OR14I1, CA2, FBF1, COLQ, CREB3L4, DDX10, OR4A16, CCDC87, CCS, DHPS, SPRR2G, DDX4, SMCP, PNKD, ZNF254, HUS1,
MOG, TOM1L1, RHCG, CUL5, ZNF816-ZNF321P, ZNF816, CHRNB1, CAMK2N2, MYL6B, RNF215, PTPN22, TBC1D15, SNX19, ADGRA2, SUSD5, MED25, PRR14, MMACHC, TEK, TRIM38, GM2A, CFTR, TSPAN17, WDR72, EYA1,
TARS1, OR10A4, CCL11, LCE1D, NOL4, DEPDC5, REC114, DCTN2, PSMD6, CYSLTR2, CPXM2, TEX28, TBCCD1, SGMS2, BAALC, STK4, LYPD4, NLGN3, AGL, RPL39L, OR2Y1, NUP155, SLC19A1, HEATR5B, GPATCH11,
BET1L, NDUFAB1, IPCEF1, G3BP2, RAD23B, HLA-DQB2, DNMT3L, DAD1, ERGIC3, IFT172, PMM2, TUBG1, ADRA1B, H2AC14, OTOG, LEUTX, BRMS1L, ZMYND8, HFE, MINDY4, SLC39A7, PCDHA9, DYRK1A, RECK, TLR7,
ZCCHC18, CFAP69, SPATA21, RASGRF2, B3GAT3, AKAP1, OR10S1, COG3, METAP2, MARK4, KRTAP10-7, OR5AN1, TUFM, SH2B1, PGA5, TTC38, GLB1L, TAS2R3, TP53RK, AMT, FNDC1, C1GALT1C1, GRAMD4, DYNC2LI1, KRTAP23-1,
DMXL1, SASH1, DNAJC27, CCNC, ACSF3, CERCAM, LSM14A, PRLH, CASQ2, OR11L1, TMEM242, ZNF561, MS4A13, PEX19, GRAMD2B, FLII, EEF1B2, NDUFS1, CXCR4, CCDC70, NCF1, RPN1, STIM1, TRMT112, CHMP4B,
GRAMD2A, TSLIG3A, ENKUR, IFNA13, TPX2, MBOAT4, PRM2, POLR3GL, ANKRD34A, AASDHPPT, PRKCG, SLC14A1, LRRC10, OR52H1, SIAE, SUPT6H, OR6K3, PITRM1, B3GLCT, TFCP2L1, GPR180, LRRC37B, IQCF5, MALSU1, MS4A1,
OR1J2, FABP9, CD300C, CSNK1A1L, CENPVL1, TAS2R60, TMOD1, CHID1, LSM10, CT45A8, DDN, PPIG, DDI2, WDR13, DEFB115, DDX46, HSPB7, GNGT2, ADAM15, CT45A10, NOTUM, MYBPH, OR11H2, LSMEM2, STX7,
OR51V1, CD1E, CCL28, CCDC38, SGO1, POU2F1, SMIM3, MSS51, SNX27, TRIM41, VAPA, NKX2-3, PABPC4, ZC3HC1, XRRA1, SPCS2, NANOGP8, KRTAP9-3

Link: https://ncbi.nlm.nih.gov/gene/6097
